# DMAT

Organism: Homo sapiens
Source: DSigDB
Evidence: PubChem bioassay activity

Targets (5):
- ATAD5 (ATPase family AAA domain containing 5): Potency 1.4575 uM
- CYP3A4 (cytochrome P450 family 3 subfamily A member 4): Potency 19.9526 uM
- NFE2L2 (NFE2 like bZIP transcription factor 2): Potency 16.3601 uM
- NFKB1 (nuclear factor kappa B subunit 1): Potency 0.5012 uM
- THPO (thrombopoietin): Potency 1.2589 uM
